Organism: Mus musculus
Source: Gene Ontology annotations
Aspect: molecular function
Evidence codes: IBA biological aspect of ancestor; IC inferred by curator; IDA direct assay; IEA electronic annotation; IMP mutant phenotype; IPI physical interaction; ISO sequence orthology; ISS sequence or structural similarity; NAS non-traceable author statement

Genes annotated directly (57):
- Snrk (SNF related kinase): enables, ISS; ISO; IEA
- Abl2 (ABL proto-oncogene 2, non-receptor tyrosine kinase): enables, IDA PMID:12748290; IEA; ISO
- Dis3l2 (DIS3 like 3'-5' exoribonuclease 2): enables, IDA PMID:25119025; IEA; ISO
- Nudt12 (nudix hydrolase 12): enables, IDA PMID:31101919
- Map3k20 (mitogen-activated protein kinase kinase kinase 20): enables, IDA PMID:11042189; IEA; ISO
- Msh2 (mutS homolog 2): contributes to, IEA; ISO
- Nudt7 (nudix hydrolase 7): enables, IDA PMID:29378847; IEA
- Brsk2 (BR serine/threonine kinase 2): enables, IC PMID:15705853; ISO
- Dut (deoxyuridine triphosphatase): enables, IEA; IBA
- Ephx2 (epoxide hydrolase 2, cytoplasmic): enables, ISS; IBA; ISO; IEA
- Sik1 (salt inducible kinase 1): enables, IDA PMID:15177563; IEA; ISO
- Fen1 (flap structure specific endonuclease 1): enables, IDA PMID:12162748; IBA; IEA
- Pgp (phosphoglycolate phosphatase): enables, IDA PMID:24338473
- Tssk6 (testis-specific serine kinase 6): enables, IDA PMID:23599433; ISS; IEA; ISO
- Kcnip3 (Kv channel interacting protein 3, calsenilin): enables, IMP PMID:15746104; IPI with ChEBI:18420 PMID:15746104
- Map2k7 (mitogen-activated protein kinase kinase 7): enables, IDA PMID:9405446; ISO; IEA
- Pink1 (PTEN induced putative kinase 1): enables, IDA PMID:14607334; IEA; ISO
- Prkacb (protein kinase, cAMP dependent, catalytic, beta): enables, IDA PMID:9368018; IEA; ISO
- Impa1 (inositol (myo)-1(or 4)-monophosphatase 1): enables, IDA PMID:23027737; ISO
- Cib2 (calcium and integrin binding family member 2): enables, ISS; IBA; IEA; ISO
- Mark1 (MAP/microtubule affinity regulating kinase 1): enables, ISS; ISO; IEA
- Nuak2 (NUAK family, SNF1-like kinase, 2): enables, ISS; ISO; IEA
- Cib4 (calcium and integrin binding family member 4): enables, ISS; IBA; IEA; ISO
- Cib3 (calcium and integrin binding family member 3): enables, ISS; IBA; ISO
- Sik2 (salt inducible kinase 2): enables, IDA PMID:12624099; IEA; ISO
- Nlk (nemo like kinase): enables, IDA PMID:9448268
- Msh6 (mutS homolog 6): contributes to, IEA; ISO
- Endov (endonuclease V): enables, IDA PMID:12853604
- Hprt1 (hypoxanthine phosphoribosyltransferase 1): enables, IBA; IEA; ISO
- Psph (phosphoserine phosphatase): enables, ISS; IBA; IEA; ISO
- Arl3 (ADP-ribosylation factor-like 3): enables, IDA PMID:26455799
- Abl1 (Abl proto-oncogene 1, non-receptor tyrosine kinase): enables, IDA PMID:9109492; IEA; ISO
- Tesc (tescalcin): enables, IDA PMID:14661968
- Nudt19 (nudix hydrolase 19): enables, IDA PMID:29378847
- Nudt8 (nudix hydrolase 8): enables, IDA PMID:31004344
- Srr (serine racemase): enables, IBA; ISO; IEA
- Pdcd6 (programmed cell death 6): enables, IDA PMID:27541325
- Tssk4 (testis-specific serine kinase 4): enables, IDA PMID:17927909; IDA PMID:23599433; ISS; IEA; 1 more
- Irak3 (interleukin-1 receptor-associated kinase 3): enables, IDA PMID:12054681; IEA; ISO
- Cdk2 (cyclin dependent kinase 2): enables, IDA PMID:23599433
- Srpk1 (serine/arginine-rich protein specific kinase 1): enables, IDA PMID:9446799; IEA; ISO
- Arf1 (ARF GTPase 1): enables, IMP PMID:12679809; ISO
- Tssk3 (testis-specific serine kinase 3): enables, IDA PMID:16336268; ISS
- Mast2 (microtubule associated serine/threonine kinase 2): enables, IDA PMID:8246979; IEA
- Endog (endonuclease G): enables, IDA PMID:32095813; IDA PMID:32192768
- Tkt (transketolase): enables, ISO; IEA
- Trex1 (three prime repair exonuclease 1): enables, IDA PMID:25848017
- Dyrk3 (dual-specificity tyrosine phosphorylation regulated kinase 3): enables, IDA PMID:12356771; IEA; ISO
- Tssk2 (testis-specific serine kinase 2): enables, IDA PMID:23599433; ISS; IEA; ISO
- Dxo (decapping exoribonuclease): enables, IDA PMID:23523372; IDA PMID:30180947
- Tssk1 (testis-specific serine kinase 1): enables, IDA PMID:23599433; ISS; IEA; ISO
- Srpk2 (serine/arginine-rich protein specific kinase 2): enables, IDA PMID:9446799; IEA; ISO
- Thtpa (thiamine triphosphatase): enables, IDA PMID:18276586; IBA
- Pdxp (pyridoxal (pyridoxine, vitamin B6) phosphatase): enables, IDA PMID:24338687
- Cib1 (calcium and integrin binding 1): enables, IBA
- Dctpp1 (dCTP pyrophosphatase 1): enables, IDA PMID:17320107
- Prkaca (protein kinase, cAMP dependent, catalytic, alpha): enables, IDA PMID:1862342; IEA

Genes annotated directly: enables, IEA (61):
Adcy10, Adprhl1, Adss1, Adss2, Atp10a, Atp10b, Atp11a, Atp11b, Atp11c, Atp8a1, Atp8a2, Atp8b1, Atp8b2, Atp8b3, Atp8b4, Atp8b5, Atp9a, Atp9b, Comt, Eno1, Eno2, Eno3, Eno4, Enoph1, Gtpbp10,
Hacl2, Idh3b, Irak4, Itpk1, Map3k7, Map3k8, Mast3, Mast4, Mtg2, Nt5c1b, Nt5c3, Nt5c3b, Pgm2, Pgm3, Pgm5, Pklr, Pkm, Ppa1, Ppa2, Ppm1a, Ppm1b, Ppm1n, Prps1l1, Prpsap1, Prpsap2,
Rnaseh1, Rps6ka1, Rps6ka2, Rps6ka3, Rps6ka4, Rps6ka5, Rps6ka6, Sucla2, Suclg2, Wee1, Wee2

Genes annotated directly: enables, ISO (26):
- Bpnt1 (3'(2'), 5'-bisphosphate nucleotidase 1)
- Pde2a (phosphodiesterase 2A, cGMP-stimulated)
- Extl3 (exostosin-like glycosyltransferase 3)
- Gck (glucokinase)
- Map3k6 (mitogen-activated protein kinase kinase kinase 6)
- Plscr2 (phospholipid scramblase 2)
- Csnk1a1 (casein kinase 1, alpha 1)
- Rasl2-9 (RAS-like, family 2, locus 9)
- Pdp1 (pyruvate dehydrogenase phosphatase catalytic subunit 1)
- Cdc42bpa (CDC42 binding protein kinase alpha)
- Morc2b (microrchidia 2B)
- Septin4 (septin 4)
- Pif1 (PIF1 5'-to-3' DNA helicase)
- P2rx7 (purinergic receptor P2X, ligand-gated ion channel, 7)
- Plscr1l1 (phospholipid scramblase 1 like 1)
- Alpi (alkaline phosphatase, intestinal)
- Polr2a (polymerase (RNA) II (DNA directed) polypeptide A)
- Dck (deoxycytidine kinase)
- Snca (synuclein, alpha)
- Mat1a (methionine adenosyltransferase 1A)
- Polr3a (polymerase (RNA) III (DNA directed) polypeptide A)
- Ncs1 (neuronal calcium sensor 1)
- 1700009N14Rik (RIKEN cDNA 1700009N14 gene)
- Wnk1 (WNK lysine deficient protein kinase 1)
- Glul (glutamate-ammonia ligase)
- Idi1 (isopentenyl-diphosphate delta isomerase)

Genes annotated directly: enables, ISS; IEA; ISO (49):
Adprs, Angel2, Ankle1, Brsk1, Cdc123, Cdc42bpg, Cerk, Cilk1, Clybl, Dhx36, Dyrk2, Ern1, Ern2, Exd2, Eya2, Foxk2, Gclc, Gen1, Gss, Hpgds, Ilk, Lats1, Map3k5, Me1, Mthfd2,
Mtpap, Nek6, Nim1k, Nudt3, Nudt5, Oxsr1, Plscr3, Prim1, Ran, Rexo2, Rhot2, Sphk1, Stk11, Stk26, Stk3, Stk38, Stk38l, Tdp2, Top2a, Tppp, Trex2, Wrn, Xxylt1, Xylt2

Genes annotated directly: enables, ISS; ISO (10):
- Adcy2 (adenylate cyclase 2)
- Akp3 (alkaline phosphatase 3, intestine, not Mn requiring)
- Gnai1 (G protein subunit alpha i1)
- Mark2 (MAP/microtubule affinity regulating kinase 2)
- Morc2a (microrchidia 2A)
- Mvk (mevalonate kinase)
- Nudt16 (nudix hydrolase 16)
- Plscr1 (phospholipid scramblase 1)
- Rhot1 (ras homolog family member T1)
- Sik3 (SIK family kinase 3)

Genes annotated directly: enables, IEA; ISO (25):
- Hmgcl (3-hydroxy-3-methylglutaryl-Coenzyme A lyase)
- Lrrk2 (leucine-rich repeat kinase 2)
- Prps2 (phosphoribosyl pyrophosphate synthetase 2)
- Prps1 (phosphoribosyl pyrophosphate synthetase 1)
- Gem (GTP binding protein overexpressed in skeletal muscle)
- Prps1l3 (phosphoribosyl pyrophosphate synthetase 1-like 3)
- Rheb (Ras homolog enriched in brain)
- Pdxk (pyridoxal (pyridoxine, vitamin B6) kinase)
- Polm (polymerase (DNA directed), mu)
- Nt5c1a (5'-nucleotidase, cytosolic IA)
- Nme1 (NME/NM23 nucleoside diphosphate kinase 1)
- Rp2 (retinitis pigmentosa 2 homolog)
- Polr1a (polymerase (RNA) I polypeptide A)
- Uba2 (ubiquitin-like modifier activating enzyme 2)
- Itgb1 (integrin beta 1 (fibronectin receptor beta))
- Tdg (thymine DNA glycosylase)
- Plk1 (polo like kinase 1)
- Pgm1 (phosphoglucomutase 1)
- Pck1 (phosphoenolpyruvate carboxykinase 1, cytosolic)
- Polq (polymerase (DNA directed), theta)
- Thg1l (tRNA-histidine guanylyltransferase 1-like (S. cerevisiae))
- Rap2a (RAS related protein 2a)
- Lig4 (ligase IV, DNA, ATP-dependent)
- Stk4 (serine/threonine kinase 4)
- Mapk12 (mitogen-activated protein kinase 12)

Genes annotated directly: enables, ISS (8):
4933405O20Rik, Cdc42bpb, Farsa, Fignl1, Papola, Tssk5, Tufm, Ydjc

Genes annotated directly: enables, IEA; ISS; ISO (6):
- Aasdhppt (aminoadipate-semialdehyde dehydrogenase-phosphopantetheinyl transferase)
- Adprh (ADP-ribosylarginine hydrolase)
- Hacl1 (2-hydroxyacyl-CoA lyase 1)
- Idh1 (isocitrate dehydrogenase 1 (NADP+), soluble)
- Idh3a (isocitrate dehydrogenase 3 (NAD+) alpha)
- Idh3g (isocitrate dehydrogenase 3 (NAD+), gamma)

Genes annotated directly: enables, IEA; ISS (4):
- Atp4a (ATPase, H+/K+ exchanging, gastric, alpha polypeptide)
- Farsb (phenylalanyl-tRNA synthetase, beta subunit)
- Idh2 (isocitrate dehydrogenase 2 (NADP+), mitochondrial)
- Mast1 (microtubule associated serine/threonine kinase 1)

Complexes and other annotated entities (3):
- MRN double-strand break repair complex: enables, NAS PMID:29709199
- NMDA receptor complex, GluN1-GluN2A-GluN2B: enables, ISS
- NMDA receptor complex, GluN1-GluN2B: enables, ISS

GO term: magnesium ion binding
Binding to a magnesium (Mg) ion.
Identifier: GO:0000287
Synonyms: magnesium binding; Mg binding
Parent terms: is a metal ion binding
